Organism: Bos taurus
Source: Gene Ontology annotations
Aspect: biological process
Evidence codes: IEA electronic annotation

Genes annotated directly (1):
- TAF7 (TATA-box binding protein associated factor 7): involved in, IEA

GO term: negative regulation of MHC class I biosynthetic process
Any process that stops, prevents, or reduces the frequency, rate or extent of the chemical reactions and pathways resulting in the formation of MHC class I.
Identifier: GO:0045344
Synonyms: down regulation of MHC class I biosynthetic process; down-regulation of MHC class I biosynthetic process; downregulation of MHC class I biosynthetic process; negative regulation of major histocompatibility complex class I biosynthesis; negative regulation of major histocompatibility complex class I biosynthetic process; negative regulation of MHC class I anabolism
Parent terms: is a negative regulation of macromolecule biosynthetic process; is a regulation of MHC class I biosynthetic process
Regulates: negatively regulates MHC class I biosynthetic process
